Organism: Drosophila melanogaster
Source: FlyBase gene groups

Members (1):
- Cht12 (Chitinase 12)

Gene group: Pseudo-chitinases (PSCHT)
Identifier: FBgg0002025
Parent terms: subgroup of Pseudoenzymes (PSENZ); subgroup of Glycoside hydrolase family 18 (GH18)
